Organism: Mus musculus
Source: Alliance of Genome Resources curated wild-type expression
Aspect: anatomical structure

Genes expressed here (170):
- Sox9: (TS24, RNA in situ) PMID:9541211
- Lama3 (laminin, alpha 3): (TS26, RNA in situ) PMID:10853832; (TS25, RNA in situ) PMID:10853832; 1 more
- Maged1: (TS26, immunohistochemistry) PMID:31922317; (TS23, immunohistochemistry) PMID:31922317
- Cdc42: (TS23, immunohistochemistry) PMID:29684584
- Nog: (TS25, knock-in reporter) PMID:22302143
- Id1: (TS22, RNA in situ) PMID:8922523
- Dspp: (TS26, RNA in situ) PMID:41253053; (TS21, immunohistochemistry) PMID:16937369
- Itgav: (TS23, immunohistochemistry) PMID:8834471; (TS21, RNA in situ) PMID:8834471; 3 more
- Cemip2: (TS24, RNA in situ) PMID:37449307
- Egr1: (TS24, RNA in situ) PMID:1489725
- Scube3: (TS24, knock-in reporter) PMID:20957652; (TS22, knock-in reporter) PMID:20957652
- Wnt4: (TS24, RNA in situ) PMID:19806668
- Map1lc3a (microtubule-associated protein 1 light chain 3 alpha): (TS26, immunohistochemistry) PMID:23052835; (TS24, immunohistochemistry) PMID:23052835
- Dst: (TS26, immunohistochemistry) PMID:9615388; (TS24, immunohistochemistry) PMID:9615388
- Cpne7: (TS26, RNA in situ) PMID:30863901
- Npnt (nephronectin): (TS24, RNA in situ) PMID:11546798
- Pitx1 (paired-like homeodomain transcription factor 1): (TS25, RNA in situ) PMID:10625557
- Rps6ka1: (TS26, RNA in situ) PMID:24416220; (TS22, RNA in situ) PMID:24416220; 1 more
- Krt5: (TS27, immunohistochemistry) PMID:29684584; (TS24, immunohistochemistry) PMID:30504223
- Itm2a: (TS25, RNA in situ) PMID:25079563; (TS25, immunohistochemistry) PMID:25079563; 5 more
- Lfng: (TS26, RNA in situ) PMID:22629441; (TS24, RNA in situ) PMID:21402782; 1 more
- Nfkbia: (TS24, RNA in situ) PMID:23239958; (TS27, RNA in situ) PMID:23239958; 1 more
- Hmga2: (TS24, immunohistochemistry) PMID:30654938; (TS26, immunohistochemistry) PMID:30654938; 5 more
- Fhl2: (TS22, immunohistochemistry) PMID:26759258; (TS22, immunohistochemistry) PMID:22461197; 2 more
- Gja1: (TS24, RNA in situ) PMID:7771689; (TS24, immunohistochemistry) PMID:7771689; 1 more
- Bmpr2: (TS24, RNA in situ) PMID:36675162; (TS23, RNA in situ) PMID:36675162
- Nell1: (TS24, immunohistochemistry) PMID:23264108; (TS22, immunohistochemistry) PMID:23264108
- Dlx3: (TS24, RNA in situ) PMID:11180832
- Ngfr: (TS23, immunohistochemistry) PMID:31922317; (TS26, immunohistochemistry) PMID:31922317
- Jup: (TS26, immunohistochemistry) PMID:9615388; (TS24, immunohistochemistry) PMID:9615388
- Gnrh1: (TS22, immunohistochemistry) PMID:17948256; (TS23, immunohistochemistry) PMID:17948256; 1 more
- Mki67: (TS27, immunohistochemistry) PMID:30504223
- Nectin2: (TS27, RNA in situ) PMID:21038445; (TS28, RNA in situ) PMID:21038445
- Ccn2: (TS27, RNA in situ) PMID:12712324; (TS24, immunohistochemistry) PMID:28825193; 3 more
- Tmsb4x: (TS25, immunohistochemistry) PMID:22344518
- Itgb4: (TS24, RNA in situ) PMID:8834471; (TS26, RNA in situ) PMID:8834471
- Fgfbp1: (TS24, immunohistochemistry) PMID:11819092
- Sox2: (TS26, immunohistochemistry) PMID:22835638; (TS27, immunohistochemistry) PMID:22835638; 5 more
- Bsg: (TS24, immunohistochemistry) PMID:20369361; (TS24, immunohistochemistry) PMID:27075451; 6 more
- Robo2: (TS22, RNA in situ) PMID:11520671
- Rps6ka6: (TS24, RNA in situ) PMID:24416220; (TS26, RNA in situ) PMID:24416220; 1 more
- Sp6: (TS26, RNA in situ) PMID:14551215; (TS22, RNA in situ) PMID:14551215; 1 more
- Rapgef5 (Rap guanine nucleotide exchange factor (GEF) 5): (TS24, RNA in situ) PMID:31163262
- Homer2: (TS28, immunohistochemistry) PMID:32070057; (TS27, immunohistochemistry) PMID:32070057
- Mdk (midkine): (TS23, immunohistochemistry) PMID:7698992; (TS24, immunohistochemistry) PMID:7698992; 2 more
- Bmpr1a: (TS26, immunohistochemistry) PMID:16432712; (TS24, RNA in situ) PMID:21034733
- Set (SET nuclear proto-oncogene): (TS26, RNA in situ) PMID:11931383; (TS25, RNA in situ) PMID:11931383
- Sox4: (TS22, RNA in situ) PMID:26864488
- Gapdh: (TS24, RNA in situ) PMID:18228199; (TS25, RNA in situ) PMID:18228199; 1 more
- Gtf2ird1: (TS27, RNA in situ) PMID:17823943
- Dlx2: (TS23, immunohistochemistry) PMID:7554927; (TS24, RNA in situ) PMID:11180832
- Hr: (TS26, RNA in situ) PMID:10536052; (TS24, RNA in situ) PMID:10536052
- Has3: (TS24, RNA in situ) PMID:27289075; (TS26, RNA in situ) PMID:27289075; 1 more
- Hif1a: (TS24, immunohistochemistry) PMID:35912776
- Plxnb2: (TS23, RNA in situ) PMID:15661641; (TS24, RNA in situ) PMID:15661641
- Wtap: (TS21, immunohistochemistry) PMID:36403857; (TS26, immunohistochemistry) PMID:36403857; 3 more
- Tor1aip2: (TS25, RNA in situ) PMID:20623326; (TS26, RNA in situ) PMID:20623326; 2 more
- Dpysl4: (TS24, RNA in situ) PMID:23630450; (TS26, RNA in situ) PMID:23630450
- Cdh1: (TS24, immunohistochemistry) PMID:30504223; (TS24, immunohistochemistry) PMID:9615388; 3 more
- Zfp354c: (TS24, immunohistochemistry) PMID:12070276
- Runx2: (TS22, immunohistochemistry) PMID:26759258; (TS24, immunohistochemistry) PMID:26759258
- Xbp1: (TS24, RNA in situ) PMID:32758541
- Ern1: (TS24, RNA in situ) PMID:32758541
- Wnt10a: (TS26, RNA in situ) PMID:19806668; (TS24, RNA in situ) PMID:19806668
- Cav1: (TS22, immunohistochemistry) PMID:27075451; (TS26, immunohistochemistry) PMID:27075451; 1 more
- Bmpr1b: (TS25, immunohistochemistry) PMID:16432712; (TS23, immunohistochemistry) PMID:16432712; 3 more
- Enam: (TS26, immunohistochemistry) PMID:19251658
- Foxj1: (TS26, immunohistochemistry) PMID:18723525
- Hspg2: (TS26, RNA in situ) PMID:15928325
- Wnt6: (TS24, RNA in situ) PMID:19806668; (TS26, RNA in situ) PMID:19806668
- Ptn: (TS26, immunohistochemistry) PMID:22382872; (TS24, immunohistochemistry) PMID:22382872
- Wwtr1: (TS25, immunohistochemistry) PMID:33984529; (TS22, immunohistochemistry) PMID:33984529; 1 more
- mt-Atp6: (TS26, RNA in situ) PMID:21213027; (TS24, RNA in situ) PMID:21213027; 2 more
- Becn1 (beclin 1, autophagy related): (TS24, immunohistochemistry) PMID:23793984; (TS26, immunohistochemistry) PMID:23793984
- Nectin1: (TS27, immunohistochemistry) PMID:21038445; (TS28, RNA in situ) PMID:21038445; 1 more
- Mtnr1b: (TS27, immunohistochemistry) PMID:27494172; (TS26, immunohistochemistry) PMID:27494172
- Sulf2: (TS27, RNA in situ) PMID:22351753; (TS24, RNA in situ) PMID:22351753
- Wnt7a: (TS24, RNA in situ) PMID:19806668
- Ascl5: (TS25, immunohistochemistry) PMID:30426815; (TS25, immunohistochemistry) PMID:30504223; 5 more
- Irf6: (TS24, RNA in situ) PMID:23239958; (TS22, RNA in situ) PMID:23239958; 1 more
- Bmp2 (bone morphogenetic protein 2): (TS26, immunohistochemistry) PMID:14688221
- Pitx2: (TS25, RNA in situ) PMID:10625557; (TS24, RNA in situ) PMID:9541211
- Hey1: (TS25, RNA in situ) PMID:29155305; (TS26, RNA in situ) PMID:29155305
- Map2k1: (TS24, RNA in situ) PMID:23239958
- Edar: (TS26, RNA in situ) PMID:11023871
- Plxnb1: (TS22, RNA in situ) PMID:15661641; (TS23, RNA in situ) PMID:15661641; 1 more
- Homer3: (TS27, immunohistochemistry) PMID:32070057; (TS28, immunohistochemistry) PMID:32070057
- Tfap2a (transcription factor AP-2, alpha): (TS25, RNA in situ) PMID:33460639
- Eif2ak3: (TS24, RNA in situ) PMID:32758541
- Dsg2: (TS26, immunohistochemistry) PMID:9615388
- Klf10: (TS22, immunohistochemistry) PMID:26310138; (TS24, immunohistochemistry) PMID:26310138; 1 more
- Bmp4: (TS26, immunohistochemistry) PMID:14688221; (TS26, immunohistochemistry) PMID:27234941
- Dkk3: (TS24, RNA in situ) PMID:19806668; (TS26, RNA in situ) PMID:19806668
- Hspa8: (TS26, RNA in situ) PMID:12495215; (TS25, RNA in situ) PMID:12495215
- Ercc3 (excision repair cross-complementing rodent repair deficiency, complementation group 3): (TS22, RNA in situ) PMID:23239958; (TS27, RNA in situ) PMID:23239958; 1 more
- Orai2: (TS25, immunohistochemistry) PMID:26178077
- Dsg1a: (TS26, immunohistochemistry) PMID:9615388; (TS24, immunohistochemistry) PMID:11669375
- Smad3: (TS22, immunohistochemistry) PMID:28825193
- Shh: (TS26, RNA in situ) PMID:18456251; (TS26, RNA in situ) PMID:22629441; 5 more
- Itgb1: (TS24, immunohistochemistry) PMID:8834471; (TS23, immunohistochemistry) PMID:23722005; 3 more
- Tnfrsf19: (TS23, RNA in situ) PMID:12972005; (TS25, RNA in situ) PMID:12972005; 1 more
- Tgfb1: (TS24, immunohistochemistry) PMID:28825193; (TS22, immunohistochemistry) PMID:28825193
- Robo1: (TS24, RNA in situ) PMID:11520671; (TS22, RNA in situ) PMID:11520671; 1 more
- Id3: (TS22, RNA in situ) PMID:8922523
- Evc2: (TS22, RNA in situ) PMID:23239958
- Kdf1: (TS26, RNA in situ) PMID:40739677; (TS24, RNA in situ) PMID:40739677; 3 more
- Jag2: (TS23, RNA in situ) PMID:19181188; (TS26, RNA in situ) PMID:15721140; 2 more
- Wnt10b: (TS24, RNA in situ) PMID:19806668; (TS26, immunohistochemistry) PMID:14688221
- Cdk6: (TS24, RNA in situ) PMID:23684768
- Nrp2: (TS24, RNA in situ) PMID:11231073; (TS26, RNA in situ) PMID:11231073
- Lin28a: (TS26, immunohistochemistry) PMID:28683410; (TS24, immunohistochemistry) PMID:28683410
- Itga6: (TS24, immunohistochemistry) PMID:8834471; (TS23, immunohistochemistry) PMID:8834471; 3 more
- Hey2: (TS25, RNA in situ) PMID:29155305; (TS24, RNA in situ) PMID:29155305; 2 more
- Larp1: (TS22, RNA in situ) PMID:10878606
- Pcna: (TS24, immunohistochemistry) PMID:26310138
- Amelx: (TS26, immunohistochemistry) PMID:27494172; (TS26, immunohistochemistry) PMID:19251658; 7 more
- Foxi3: (TS26, RNA in situ) PMID:23441037; (TS25, RNA in situ) PMID:23441037
- Cldn10 (claudin 10): (TS27, immunohistochemistry) PMID:33195274; (TS24, immunohistochemistry) PMID:33195274
- Kmt2d: (TS24, immunohistochemistry) PMID:34724040; (TS26, immunohistochemistry) PMID:34724040
- Wnt3a (WNT family member 3A): (TS26, RNA in situ) PMID:19806668; (TS24, RNA in situ) PMID:19806668
- Frg1: (TS24, RNA in situ) PMID:27234941; (TS23, RNA in situ) PMID:27234941; 6 more
- Plxna1: (TS22, RNA in situ) PMID:15661641
- Sulf1: (TS27, RNA in situ) PMID:22351753; (TS24, RNA in situ) PMID:22351753
- Egfr: (TS26, immunohistochemistry) PMID:15690356; (TS24, immunohistochemistry) PMID:15690356
- Msx2: (TS23, RNA in situ) PMID:1358591; (TS22, RNA in situ) PMID:8101167; 1 more
- Homer1: (TS28, immunohistochemistry) PMID:32070057; (TS27, immunohistochemistry) PMID:32070057
- Bcl11b: (TS24, immunohistochemistry) PMID:22629441; (TS24, immunohistochemistry) PMID:19251658; 1 more
- Atf6 (activating transcription factor 6): (TS24, RNA in situ) PMID:32758541
- Smad2: (TS22, immunohistochemistry) PMID:28825193
- Sdc4 (syndecan 4): (TS27, immunohistochemistry) PMID:25174688; (TS28, immunohistochemistry) PMID:25174688; 1 more
- Epas1 (endothelial PAS domain protein 1): (TS24, immunohistochemistry) PMID:35912776
- Vwde: (TS23, RNA in situ) PMID:34957547; (TS27, immunohistochemistry) PMID:34957547; 3 more
- Sostdc1: (TS24, RNA in situ) PMID:14623234
- Atoh1: (TS23, RNA in situ) PMID:19181188
- Fgf9: (TS26, RNA in situ) PMID:23630450
- Pdlim7: (TS24, immunohistochemistry) PMID:20706776; (TS22, immunohistochemistry) PMID:20706776
- Rpl21 (ribosomal protein L21): (TS25, RNA in situ) PMID:20043235; (TS23, RNA in situ) PMID:20043235; 2 more
- Sox8: (TS22, RNA in situ) PMID:26864488
- Ctnnb1: (TS22, immunohistochemistry) PMID:14997319; (TS22, immunohistochemistry) PMID:9615388; 4 more
- Barx2: (TS24, RNA in situ) PMID:23684768; (TS27, RNA in situ) PMID:23684768
- Itga2: (TS26, RNA in situ) PMID:7521231
- Fgf4: (TS22, immunohistochemistry) PMID:28806497; (TS25, immunohistochemistry) PMID:28806497; 3 more
- Rps6ka3: (TS24, RNA in situ) PMID:24416220
- Pgk1: (TS26, RNA in situ) PMID:18228199; (TS25, RNA in situ) PMID:18228199
- Sack1h: (TS23, immunohistochemistry) PMID:29676651; (TS26, immunohistochemistry) PMID:29676651; 1 more
- Ambn: (TS27, immunohistochemistry) PMID:28345658; (TS26, immunohistochemistry) PMID:19251658; 1 more
- Atf1: (TS24, immunohistochemistry) PMID:29445242; (TS26, immunohistochemistry) PMID:29445242
- Lamc2: (TS25, RNA in situ) PMID:10853832; (TS25, immunohistochemistry) PMID:10853832; 1 more
- Erbb2: (TS26, immunohistochemistry) PMID:15690356; (TS24, immunohistochemistry) PMID:15690356
- Mtnr1a (melatonin receptor 1A): (TS26, immunohistochemistry) PMID:27494172; (TS27, immunohistochemistry) PMID:27494172
- Rps6ka2: (TS26, RNA in situ) PMID:24416220; (TS24, RNA in situ) PMID:24416220; 1 more
- Dsc3: (TS26, RNA in situ) PMID:41253053; (TS26, immunohistochemistry) PMID:41253053
- Pou5f1: (TS25, immunohistochemistry) PMID:22159899; (TS22, immunohistochemistry) PMID:22159899; 1 more
- Orai1: (TS25, immunohistochemistry) PMID:26178077
- Mycn: (TS22, RNA in situ) PMID:10381566
- Yap1: (TS25, immunohistochemistry) PMID:33984529; (TS24, immunohistochemistry) PMID:33984529; 1 more
- Arnt: (TS27, RNA in situ) PMID:12502753
- Lef1: (TS24, RNA in situ) PMID:15649466; (TS22, RNA in situ) PMID:15649466; 1 more
- Pdgfra: (TS23, immunohistochemistry) PMID:7649812
- Six1: (TS22, RNA in situ) PMID:39101661; (TS23, RNA in situ) PMID:39101661
- Dnaja1: (TS26, RNA in situ) PMID:12495215; (TS25, RNA in situ) PMID:12495215
- Dact2: (TS26, RNA in situ) PMID:20170752; (TS24, RNA in situ) PMID:20170752
- Hsp90aa1: (TS26, RNA in situ) PMID:12495215; (TS25, RNA in situ) PMID:12495215
- Tead1: (TS24, immunohistochemistry) PMID:33984529; (TS25, immunohistochemistry) PMID:33984529
- Cdh3: (TS25, immunohistochemistry) PMID:8619966; (TS22, immunohistochemistry) PMID:14997319; 2 more
- Lamb3: (TS23, RNA in situ) PMID:10853832; (TS22, RNA in situ) PMID:10853832; 3 more
- Axin2: (TS24, RNA in situ) PMID:19806668; (TS26, RNA in situ) PMID:19806668
- Tbx1: (TS25, RNA in situ) PMID:18572158
- Mir711: (TS26, RNA in situ) PMID:20102707
- Itgb5: (TS26, RNA in situ) PMID:7848840; (TS23, RNA in situ) PMID:7848840

Structure: inner enamel epithelium
Identifier: EMAPA:38085
Parent terms: part of enamel epithelium
